box H/ACA snoRNP assembly
Macaca mulatta, Gene Ontology annotations

The aggregation, arrangement and bonding together of proteins and a box H/ACA snoRNA to form a box H/ACA small nucleolar ribonucleoprotein (snoRNP) complex.

Identifier: GO:0000493
Synonyms: box H/ACA small nucleolar ribonucleoprotein complex assembly
Parent terms: is a small nucleolar ribonucleoprotein complex assembly
Aspect: biological process
Evidence codes: IBA biological aspect of ancestor; IEA electronic annotation

Genes annotated directly (2):
- NAF1 (nuclear assembly factor 1 ribonucleoprotein): involved in, IBA; IEA
- SHQ1 (SHQ1, H/ACA ribonucleoprotein assembly factor): involved in, IBA; IEA
